Organism: Rattus norvegicus
Source: Alliance of Genome Resources disease annotations
Evidence codes: IEA electronic annotation

Associated genes (1):
- Elac2 (elaC ribonuclease Z 2): implicated via orthology, IEA based on ELAC2 (Hsa), RNaseZ (Dme)

Disease: combined oxidative phosphorylation deficiency 17
A combined oxidative phosphorylation deficiency characterized by onset in the first years of life of severe hypertrophic cardiomyopathy that has material basis in homozygous or compound heterozygous mutation in the ELAC2 gene on chromosome 17p12.
Identifier: DOID:0111496
Synonyms: COMBINED OXIDATIVE PHOSPHORYLATION DEFECT TYPE 17; COXPD17
Parent terms: is a autosomal recessive disease; is a combined oxidative phosphorylation deficiency
